# myelocyte - Bone Marrow

Organism: Homo sapiens
Source: Enrichr library HuBMAP ASCTplusB augmented 2022
Set type: marker genes of a cell type
Resource: https://hubmapconsortium.github.io/ccf-asct-reporter/

Genes (101):
- SLPI (secretory leukocyte peptidase inhibitor)
- FRMD3 (FERM domain containing 3)
- ARG1 (arginase 1)
- GLT1D1 (glycosyltransferase 1 domain containing 1)
- HBB (hemoglobin subunit beta)
- MNDA (myeloid cell nuclear differentiation antigen)
- TFF3 (trefoil factor 3)
- S100A12 (S100 calcium binding protein A12)
- VNN2 (vanin 2)
- FGR (FGR proto-oncogene, Src family tyrosine kinase)
- DUSP13B (dual specificity phosphatase 13B)
- ORM1 (orosomucoid 1)
- MCEMP1 (mast cell expressed membrane protein 1)
- CYBB (cytochrome b-245 beta chain)
- SLCO4C1 (solute carrier organic anion transporter family member 4C1)
- CD24 (CD24 molecule)
- DEFA4 (defensin alpha 4)
- FPR2 (formyl peptide receptor 2)
- HP (haptoglobin)
- CEACAM1 (CEA cell adhesion molecule 1)
- PADI2 (peptidyl arginine deiminase 2)
- C5AR1 (complement C5a receptor 1)
- CDA (cytidine deaminase)
- CAMP (cathelicidin antimicrobial peptide)
- IPCEF1 (interaction protein for cytohesin exchange factors 1)
- CYP4F3 (cytochrome P450 family 4 subfamily F member 3)
- ANXA3 (annexin A3)
- S100P (S100 calcium binding protein P)
- ANKRD22 (ankyrin repeat domain 22)
- HBA2 (hemoglobin subunit alpha 2)
- ABCA13 (ATP binding cassette subfamily A member 13)
- CD177 (CD177 molecule)
- CMTM2 (CKLF like MARVEL transmembrane domain containing 2)
- LRRC4 (leucine rich repeat containing 4)
- PLBD1 (phospholipase B domain containing 1)
- DEFA1B (defensin alpha 1B)
- DEFA1 (defensin alpha 1)
- CXCR2 (C-X-C motif chemokine receptor 2)
- CXCR1 (C-X-C motif chemokine receptor 1)
- LTF (lactotransferrin)
- RBP7 (retinol binding protein 7)
- F5 (coagulation factor V)
- APOBEC3A (apolipoprotein B mRNA editing enzyme catalytic subunit 3A)
- CEACAM8 (CEA cell adhesion molecule 8)
- PRG3 (proteoglycan 3, pro eosinophil major basic protein 2)
- CEACAM6 (CEA cell adhesion molecule 6)
- CEACAM3 (CEA cell adhesion molecule 3)
- P2RY13 (purinergic receptor P2Y13)
- EPX (eosinophil peroxidase)
- BPI (bactericidal permeability increasing protein)
- SERPINA1 (serpin family A member 1)
- OLR1 (oxidized low density lipoprotein receptor 1)
- MMP8 (matrix metallopeptidase 8)
- TUBB1 (tubulin beta 1 class VI)
- VSTM1 (V-set and transmembrane domain containing 1)
- AQP9 (aquaporin 9)
- HK3 (hexokinase 3)
- DEFA3 (defensin alpha 3)
- LCN2 (lipocalin 2)
- SIRPB1 (signal regulatory protein beta 1)
- GJB6 (gap junction protein beta 6)
- RETN (resistin)
- CLEC4D (C-type lectin domain family 4 member D)
- CLC (Charcot-Leyden crystal galectin)
- CRISP3 (cysteine rich secretory protein 3)
- ATP2C2 (ATPase secretory pathway Ca2+ transporting 2)
- MMP9 (matrix metallopeptidase 9)
- HBA1 (hemoglobin subunit alpha 1)
- CHIT1 (chitinase 1)
- FPR1 (formyl peptide receptor 1)
- CA4 (carbonic anhydrase 4)
- OLFM4 (olfactomedin 4)
- CLEC1B (C-type lectin domain family 1 member B)
- MGAM (maltase-glucoamylase)
- COL17A1 (collagen type XVII alpha 1 chain)
- MMP25 (matrix metallopeptidase 25)
- SERPINB10 (serpin family B member 10)
- IL18RAP (interleukin 18 receptor accessory protein)
- ADGRE3 (adhesion G protein-coupled receptor E3)
- TCN1 (transcobalamin 1)
- DYSF (dysferlin)
- NLRC4 (NLR family CARD domain containing 4)
- S100A9 (S100 calcium binding protein A9)
- FCGR3B (Fc gamma receptor IIIb)
- ALAS2 (5'-aminolevulinate synthase 2)
- BMX (BMX non-receptor tyrosine kinase)
- CLEC4E (C-type lectin domain family 4 member E)
- ADGRG3 (adhesion G protein-coupled receptor G3)
- ORM2 (orosomucoid 2)
- LILRA3 (leukocyte immunoglobulin like receptor A3)
- NFAM1 (NFAT activating protein with ITAM motif 1)
- FOLR3 (folate receptor gamma)
- PHOSPHO1 (phosphoethanolamine/phosphocholine phosphatase 1)
- ITGAM (integrin subunit alpha M)
- FCN1 (ficolin 1)
- S100A8 (S100 calcium binding protein A8)
- STOM (stomatin)
- BTNL8 (butyrophilin like 8)
- NCF2 (neutrophil cytosolic factor 2)
- PGLYRP1 (peptidoglycan recognition protein 1)
- CEBPE (CCAAT enhancer binding protein epsilon)
